Organism: Mus musculus
Source: Mouse Genome Informatics, Mammalian Phenotype annotations of single-gene genotypes

Genes whose perturbation gives this phenotype (6):
- Cacna1f (calcium channel, voltage-dependent, alpha 1F subunit): Cacna1f<nob2>/Cacna1f<nob2> PMID:16597347; Cacna1f<nob2>/Y PMID:16597347
- Gja10 (gap junction protein, alpha 10): Gja10<tm2(Hbegf/EGFP)Kwi>/Gja10<+> PMID:22855819
- Large1 (LARGE xylosyl- and glucuronyltransferase 1): Large1<vls>/Large1<vls> PMID:16111892; Large1<myd>/Large1<myd> PMID:16111892
- Lrp5 (low density lipoprotein receptor-related protein 5): Lrp5<tm1Dgen>/Lrp5<tm1Dgen>
- Rorb (RAR-related orphan receptor beta): Rorb<tm1.1Df>/Rorb<tm1.1Df> PMID:23652001; Rorb<tm1Mba>/Rorb<tm1Mba> PMID:25296752
- Rs1 (retinoschisis (X-linked, juvenile) 1 (human)): Rs1<tm1Sie>/Y PMID:17652759; Rs1<em1Fegu>/Y PMID:29379415

Phenotype: disorganized retina outer plexiform layer
a derangement of the normal pattern of the retinal layer that is the site of synapses between the rods and cones (axons) and the horizontal and bipolar cells (dendrites)
Identifier: MP:0008520
Synonyms: disorganised retina OPL; disorganized retinal OPL; disorganized retinal outer plexiform layer
Parent terms: is a abnormal retina outer plexiform layer morphology
